fibroblast migration
Homo sapiens, Gene Ontology annotations

Cell migration that is accomplished by extension and retraction of a fibroblast pseudopodium. A fibroblast is a connective tissue cell which secretes an extracellular matrix rich in collagen and other macromolecules.

Identifier: GO:0010761
Synonyms: fibroblast cell migration
Parent terms: is a ameboidal-type cell migration
Aspect: biological process
Evidence codes: IBA biological aspect of ancestor; IDA direct assay; IEA electronic annotation; ISS sequence or structural similarity; NAS non-traceable author statement

Genes annotated directly (7):
- AKT1 (AKT serine/threonine kinase 1): involved in, NAS PMID:19126672
- CCN3 (cellular communication network factor 3): involved in, IDA PMID:15611078
- IQGAP1 (IQ motif containing GTPase activating protein 1): involved in, IBA
- PDLIM1 (PDZ and LIM domain 1): involved in, ISS; IEA
- PLEC (plectin): involved in, IEA
- PML (PML nuclear body scaffold): involved in, IEA
- TNS1 (tensin 1): involved in, IBA
